Organism: Homo sapiens
Source: miEAA, NPInter mature

microRNAs (33):
- hsa-miR-431-3p
- hsa-miR-1290
- hsa-miR-1250-5p
- hsa-miR-378b
- hsa-miR-183-3p
- hsa-miR-1226-3p
- hsa-miR-4270
- hsa-miR-378c
- hsa-miR-378f
- hsa-miR-423-3p
- hsa-miR-553
- hsa-miR-16-2-3p
- hsa-miR-378a-3p
- hsa-miR-532-3p
- hsa-miR-431-5p
- hsa-miR-378i
- hsa-miR-656-3p
- hsa-miR-195-3p
- hsa-miR-924
- hsa-miR-3158-3p
- hsa-miR-331-3p
- hsa-miR-627-5p
- hsa-miR-2116-3p
- hsa-miR-378d
- hsa-miR-4258
- hsa-miR-526b-3p
- hsa-miR-3184-3p
- hsa-miR-378e
- hsa-miR-126-3p
- hsa-miR-422a
- hsa-miR-762
- hsa-miR-889-3p
- hsa-miR-378h

microRNA set: LDLRAD2
